WAY-386346
Homo sapiens, Probes & Drugs

Targets (7):
- ALDH1A1 (aldehyde dehydrogenase 1 family member A1): biochemical pActivity 4.45
- AMPC: biochemical pActivity 5.55
- HTT (huntingtin): biochemical pActivity 4.45
- MAPK1 (mitogen-activated protein kinase 1): biochemical pActivity 4.8
- MAPT (microtubule associated protein tau): biochemical pActivity 4.95
- RORC (RAR related orphan receptor C): biochemical pActivity 4.8
- TP53 (tumor protein p53): biochemical pActivity 4.6
